cardiac left ventricle formation
Bos taurus, Gene Ontology annotations

The developmental process pertaining to the initial formation of a left cardiac ventricle from unspecified parts.

Identifier: GO:0003218
Parent terms: is a cardiac ventricle formation; part of cardiac left ventricle morphogenesis
Aspect: biological process
Evidence codes: IEA electronic annotation

Genes annotated directly (1):
- HAND1 (heart and neural crest derivatives expressed 1): involved in, IEA
